Organism: Homo sapiens
Source: Enrichr library OMIM Expanded
Set type: genes associated with a disease
Resource: http://www.omim.org/downloads

Genes (83):
GNAS, LHB, NFKB1, IL4R, ADORA2A, PLA2G7, JAK1, ADRB2, PTGIR, CRHR1, CTBP1, THRA, CCND1, SELP, HNF1A, HNF1B, ARNT, NR2F1, LHCGR, HNF4A, PTPN13, JAK2, PTPRK, BUB1, KPNA2,
AKAP13, GNAQ, SPINK5, CREB1, MEN1, CAV1, TSHB, PIK3R1, FUS, VIPR1, CDK1, OPRD1, PTK2, CDX2, CEBPA, PRKACA, DRD2, APC, AXIN2, CXCR2, PPARA, NHERF1, NCOR2, EGFR, PPP2CA,
AHR, STAT3, DRD1, CSNK2A2, IGF1R, ADCY1, CREBBP, CSNK2A1, PTPRU, FOS, ADCY5, AIP, ARHGEF4, TFAP2A, HDAC2, GIPC1, EP300, PLAG1, SMAD1, RGS18, IQGAP1, ADCY2, POU2F1, HMGA2, CAV3,
MS4A2, CGA, TSHR, GNAI2, CTNNB1, GTF2B, HSP90AA1, RELA

Set: atopy
